Organism: Xenopus tropicalis
Source: Gene Ontology annotations
Aspect: biological process
Evidence codes: IBA biological aspect of ancestor

Genes annotated directly (2):
- cd3e (CD3e molecule): involved in, IBA
- cd3g (CD3g molecule): involved in, IBA

GO term: positive thymic T cell selection
The process of sparing immature T cells in the thymus which react with self-MHC protein complexes with low affinity levels from apoptotic death.
Identifier: GO:0045059
Synonyms: positive thymic T lymphocyte selection; positive thymic T-cell selection; positive thymic T-lymphocyte selection
Parent terms: is a positive T cell selection; is a thymic T cell selection
